Organism: Danio rerio
Source: FishEnrichr library Phenotype GeneRIF
Set type: genes linked to the term through PubMed papers that mention both

Genes (12):
- anos1a (anosmin 1a)
- cdh2 (cadherin 2, type 1, N-cadherin (neuronal))
- cnr1 (cannabinoid receptor 1)
- cntn2 (contactin 2)
- ncam1a (neural cell adhesion molecule 1a)
- ncam1b (neural cell adhesion molecule 1b)
- plxna3 (plexin A3)
- robo1 (roundabout, axon guidance receptor, homolog 1 (Drosophila))
- robo2 (roundabout, axon guidance receptor, homolog 2 (Drosophila))
- robo3 (roundabout, axon guidance receptor, homolog 3 (Drosophila))
- sema3d (sema domain, immunoglobulin domain (Ig), short basic domain, secreted, (semaphorin) 3D)
- slit1a (slit homolog 1a (Drosophila))

Gene list: axonal fasciculation
